# protein kinase 5 complex

Organism: Caenorhabditis elegans
Source: Gene Ontology annotations
Aspect: cellular component
Evidence codes: IEA electronic annotation; NAS non-traceable author statement

A protein complex that has protein serine/threonine kinase activity; in mammals composed of catalytic subunit CDK5 and regulatory subunits CDK5R1 or CDK5R2. Contrary to its gene symbol, CDK5 is not cyclin-dependent.

Genes annotated directly (2):
- cdk-5 (Cyclin-dependent-like kinase 5): part of, NAS PMID:20510931
- cdka-1 (Cyclin-dependent kinase 5 activator 1): part of, NAS PMID:20510931; IEA

Identifier: GO:0016533
Parent terms: is a serine/threonine protein kinase complex
